oxalate transport (GO:0019532)
Mus musculus, miEAA, GO Annotations indirect mature

microRNAs (4):
mmu-miR-5124a mmu-miR-5110 mmu-miR-540-5p mmu-miR-764-3p
